GO term: lipid transport across blood-brain barrier
Species: Mus musculus
Database: Gene Ontology annotations
Description: The directed movement of lipid molecules passing through the blood-brain barrier.
Identifier: GO:1990379
Synonyms: lipid transport across blood brain barrier
Parent terms: is a lipid transport; is a transport across blood-brain barrier
Aspect: biological process
Evidence codes: IBA biological aspect of ancestor; IEA electronic annotation; IMP mutant phenotype; ISO sequence orthology

Genes annotated directly (5):
- Slc27a1 (solute carrier family 27 (fatty acid transporter), member 1): involved in, IEA; ISO
- Mfsd2a (MFSD2 lysolipid transporter A, lysophospholipid): involved in, IMP PMID:24828044; IBA; IEA; ISO
- Slc27a4 (solute carrier family 27 (fatty acid transporter), member 4): involved in, IEA; ISO
- Cd36 (CD36 molecule): involved in, IEA; ISO
- Fabp5 (fatty acid binding protein 5, epidermal): involved in, IEA
